Organism: Arabidopsis thaliana
Source: Gene Ontology annotations
Aspect: biological process
Evidence codes: IBA biological aspect of ancestor; IEA electronic annotation; IGI genetic interaction; IMP mutant phenotype

Genes annotated directly (15):
- ABS2 (AP2/B3-like transcriptional factor family protein): involved in, IGI with ABS2, AT3G11580, DPA4 PMID:36029254; IBA
- AMP1 (Peptidase M28 family protein): acts upstream of or within, IGI with MP PMID:17553903; IMP PMID:17553903
- AT1G17930 (Aminotransferase-like, plant mobile domain family protein): acts upstream of or within, IMP PMID:23607329 | involved in, IEA; IBA
- AT2G04865 (Aminotransferase-like, plant mobile domain family protein): involved in, IEA; IBA
- AT2G25010 (Aminotransferase-like, plant mobile domain family protein): involved in, IEA; IBA
- AT3G11580 (AP2/B3-like transcriptional factor family protein): involved in, IGI with ABS2, AT3G11580, DPA4 PMID:36029254; IBA
- CKX1 (cytokinin oxidase/dehydrogenase 1): acts upstream of or within, IMP PMID:17363254
- CLV2 (Leucine-rich repeat (LRR) family protein): acts upstream of or within, IMP PMID:18434605
- CLV3 (CLAVATA3): acts upstream of or within, IMP PMID:16603652
- DPA4 (AP2/B3-like transcriptional factor family protein): involved in, IGI with ABS2, AT3G11580, DPA4 PMID:36029254; IBA
- EYE (conserved oligomeric Golgi complex component-related / COG complex component-like protein): acts upstream of or within, IMP PMID:18422605
- MP (Transcriptional factor B3 family protein / auxin-responsive factor AUX/IAA-like protein): acts upstream of or within, IGI with AMP1 PMID:17553903 | involved in, IBA
- PCN (Transducin family protein / WD-40 repeat family protein): involved in, IBA
- RIN1 (P-loop containing nucleoside triphosphate hydrolases superfamily protein): acts upstream of or within, IMP PMID:12062092
- SHA1 (RING/FYVE/PHD zinc finger superfamily protein): acts upstream of or within, IMP PMID:17461786

Genes annotated directly: involved in, IEA (11):
AT1G32120, AT1G50750, AT1G50760, AT1G50770, AT1G50790, AT1G50820, AT1G50830, AT1G51538, AT2G05350, AT4G16050, AT5G18510

Further genes annotated to more specific terms (246):
TTA2, AT3G15380, MCM2, FIP37, NSN1, ARR11, OBE2, BAM1, STM, CRN, AT4G32700, CLE8, AGO10, AT3G52250, NUC, AT1G51160, RLP3, PHV, AT3G51290, FEY, AIL6, AT3G63020, CLE16, RR10, RPT2a,
TED4, PUCHI, CLE18, ATM1, VCS, SBT5.4, ATSK12, CLE22, emb2411, CLE26, SEP4, ULT2, AT4G26540, DCL4, CVP2, CRC, HAT1, CLE14, AT3G02242, TCP12, RR18, BAM3, LHW, ZPR3, BRX,
TSF, FT, AT2G23950, AN3, TPR1, CUC3, KNAT6, LUH, AGL8, CLE9, UBP12, SK 11, KOB1, CAK1AT, AT5G45780, MYB37, RPS10B, MAPKKK20, BRC1, HCA2, CLE42, OBE1, MEE22, SRD2, PLL1,
AT5G48940, TAR2, BOP1, CLE20, RGF2, CLE25, FAS2, TPL, LPR1, RPK1, MOB1-like, RGF6, AT3G08880, ftsh4, RING1A, JMJ14, UBP13, RGF9, AT3G26540, PXY, KNU, NIK3, TERT, CLE44, AT1G51570,
BOP2, REV, QQT1, WOX7, CRY2, RR2, TRN2, MIF2, ARP5, TAA1, DOT2, ANT, BRM, PHB, RING1B, AT5G01305, CLE10, MTO2, RGF1, AGL14, CAL, RAPTOR1, CYP71, AT1G08590, DFB,
SKdZeta, AT5G19740, GSK1, MPK6, AT4G28650, AT5G46520, AP1, BARD1, CUC2, AT3G28690, CCS52A2, CLE21, ATH1, RGF3, RLP12, UFO, LUG, EMF1, MKK5, AT5G15080, DCP2, CLE40, RAPTOR2, RPK2, CRY1,
AT4G02450, AT3G03773, BIN2, AT3G11450, CLE45, RBL, RFC3, WOX14, AT5G44585, AIL5, CHR23, RR12, POL, PDR2, MGP, TOP1ALPHA, AP2, PSD, BLH8, AT1G34110, AT2G12646, RGF8, SHD, HB-3, MEKK1,
TRN1, AT5G56040, WUS, CUC1, AT3G45260, WOX4, BOB1, FAF3, FAF4, AGL20, TFL1, SUB, AT5G24740, ULT1, HB51, DRL1, CLE19, RALFL8, CLE41, RID2, ABI4, AT3G57880, LPR2, AT4G07670, LAS,
AIL7, HBT, SQN, CLE17, RRG, RPT2b, LSH3, RLP2, ZPR4, PLT2, RLP11, TPST, RGF5, ACC1, ETT, HPY2, RR1, LFY, TTA1, CLE11, ALDH5F1, WOX5, NDP1, AT1G27470, ALE2,
CLE13, AT3G01300, emb2444, BAM2, HB-8, ATCHR12, TSK, AT5G06110, AGL24, CLE4, FAF2, RGF7, AFO, PLL3, PLT1, FAF1, JKD, ATHB-15, SARK, RPL, AT3G24240

GO term: meristem development
The process whose specific outcome is the progression of the meristem over time, from its formation to the mature structure.
Identifier: GO:0048507
Parent terms: is a plant gross anatomical part developmental process
Child terms with annotated genes: meristem structural organization (53); meristem maintenance (202); meristem growth (21); embryonic meristem development (29); shoot apical meristem development (5)
